GTPase regulator activity
Xenopus tropicalis, Gene Ontology annotations

Binds to and modulates the activity of a GTPase.

Identifier: GO:0030695
Parent terms: is a nucleoside-triphosphatase regulator activity
Child terms with annotated genes: guanyl-nucleotide exchange factor activity (193); GDP-dissociation inhibitor activity (11); GTPase inhibitor activity (1); GTPase activator activity (193)
Aspect: molecular function
Further genes annotated only to more specific terms: 375
Evidence codes: IEA electronic annotation

Genes annotated directly: enables, IEA (14):
chn2, gpsm1, gpsm2, gpsm3, krit1, LOC116411584, LOC116412125, pcp2, plekhg5, rasgef1a, rasgef1b, rgs12, rgs14, tbc1d20
